Organism: Homo sapiens
Source: miEAA, TransmiR Transcription factors precursor

microRNAs (3):
hsa-mir-3652, hsa-mir-4485, hsa-mir-12136

microRNA set: RFX2
